Organism: Canis lupus familiaris
Source: Gene Ontology annotations
Aspect: biological process
Evidence codes: IEA electronic annotation

Genes annotated directly (2):
- CD9 (CD9 molecule): involved in, IEA
- TGFB2 (transforming growth factor beta 2): involved in, IEA

Further genes annotated to more specific terms (7):
- SRGAP2 (SLIT-ROBO Rho GTPase activating protein 2)
- DAB2IP (DAB2 interacting protein)
- RTN4 (reticulon 4)
- SUN1 (Sad1 and UNC84 domain containing 1)
- HEXB (hexosaminidase subunit beta)
- SUN2 (Sad1 and UNC84 domain containing 2)
- ZMIZ1 (zinc finger MIZ-type containing 1)

GO term: glial cell migration
The orderly movement of a glial cell, non-neuronal cells that provide support and nutrition, maintain homeostasis, form myelin, and participate in signal transmission in the nervous system.
Identifier: GO:0008347
Synonyms: glia cell migration
Parent terms: is a cell migration; part of gliogenesis
Child terms with annotated genes: telencephalon glial cell migration (6); astrocyte cell migration (1)
